Organism: Homo sapiens
Source: DSigDB
Evidence: text mining of abstracts

Genes named with it (2):
- NDUFA5 (NADH:ubiquinone oxidoreductase subunit A5): PMID 24896258, 24209782, 24239748, 24769696, 22878395
- OPTN (optineurin): PMID 20576428, 23547945, 21253895, 22617040, 20622460

Compound: Dihydroxyacetone
